# alpha-actinin binding

Organism: Drosophila melanogaster
Source: Gene Ontology annotations
Aspect: molecular function
Evidence codes: IPI physical interaction

Binding to alpha-actinin, one of a family of proteins that cross-link F-actin as antiparallel homodimers. Alpha-actinin has a molecular mass of 93-103 KDa; at the N-terminus there are two calponin homology domains, at the C-terminus there are two EF-hands. These two domains are connected by the rod domain. This domain is formed by triple-helical spectrin repeats.

Genes annotated directly (1):
- Smn (survival motor neuron): enables, IPI with Actn PMID:17353360

Further genes annotated to more specific terms (4):
CG42319 Zasp52 Zasp66 Zasp67

Identifier: GO:0051393
Parent terms: is a actinin binding
Child terms with annotated genes: muscle alpha-actinin binding (4)
